microRNA set: negative regulation of membrane tubulation
Species: Homo sapiens
Database: miEAA, miRPathDB GO Biological process mature

microRNAs (1):
hsa-miR-130a-3p
